# ACCCUGU

Organism: Sus scrofa
Source: miEAA, miRBase Seed family mature

microRNAs (2):
- ssc-miR-10a-5p
- ssc-miR-10b
